GO term: genomic imprinting
Species: Canis lupus familiaris
Database: Gene Ontology annotations
Description: The establishment of epigenetic modifications (imprints) during gametogenesis, and propagation of these imprints during the organism's life. Genomic imprinting leads to an asymmetry between the maternal and paternal alleles and differential expression of the corresponding alleles. This can happen through heterochromatin formation or differential chromatin loop formation.
Identifier: GO:0071514
Synonyms: DNA imprinting; establishment of genomic imprinting; genetic imprinting
Parent terms: is a epigenetic programming of gene expression; part of germ cell development
Aspect: biological process
Evidence codes: IBA biological aspect of ancestor; IEA electronic annotation

Genes annotated directly (1):
- ZDBF2 (zinc finger DBF-type containing 2): involved in, IBA; IEA

Genes annotated directly: involved in, IEA (5):
DNMT3L, GABRB3, CTCF, CTCFL, PRMT7
